Organism: Schizosaccharomyces pombe
Source: PomBase single-locus phenotype annotations

Genes whose perturbation gives this phenotype (1):
- bqt4 (integral nuclear inner membrane protein Bqt4): bqt4+ (wild_type, Overexpression, Other) PMID:38825008; bqt4-IDR-TM(364-432) (other, Overexpression, Other) PMID:38825008

Phenotype: increased inner nuclear membrane phosphatidic acid level
A cell phenotype observed in the vegetative growth phase of the life cycle in which the amount of phosphatidic acid measured in the nuclear inner membrane is higher than normal.
Identifier: FYPO:0008433
Parent terms: is a increased level of substance in nucelar membrane
